Gene list: PMC10897999__F1
Species: Homo sapiens
Database: Harmonizome dataset PFOCR Pathway Figure Associations 2024
Description: Roles of circRNAs involving interaction with RBPs or other proteins in GC (Pathway Figure Optical Character Recognition, )
Study: PMC10897999
Link: https://pfocr.wikipathways.org/figures/PMC10897999__F1.html
Set type: pathway
Association: protein-pathway associations extracted from figures in published literature
Measurement: association by literature curation

Genes (14):
AGO2, CD44, CNBP, EIF4EBP3, GPX1, HNF4A, IGF2BP3, MAP4K1, NOTCH1, NOTCH4, PCBP1, SLC2A4, SLC44A4, SLC7A5
